microRNA set: SUDS3
Species: Homo sapiens
Database: miEAA, NPInter mature

microRNAs (67):
hsa-miR-1229-3p hsa-miR-1231 hsa-miR-1252-5p hsa-miR-1253 hsa-miR-125a-3p hsa-miR-1264 hsa-miR-1304-5p hsa-miR-1305 hsa-miR-132-3p hsa-miR-134-5p hsa-miR-136-3p hsa-miR-182-3p hsa-miR-1827 hsa-miR-186-3p hsa-miR-18b-3p hsa-miR-1912-3p hsa-miR-194-5p hsa-miR-200a-3p hsa-miR-21-3p hsa-miR-212-3p hsa-miR-302c-3p hsa-miR-3118 hsa-miR-3122 hsa-miR-3125 hsa-miR-3143
hsa-miR-3147 hsa-miR-3148 hsa-miR-3173-3p hsa-miR-3185 hsa-miR-3190-5p hsa-miR-34a-3p hsa-miR-4266 hsa-miR-488-3p hsa-miR-495-3p hsa-miR-499a-3p hsa-miR-508-3p hsa-miR-509-3-5p hsa-miR-509-3p hsa-miR-515-3p hsa-miR-519e-3p hsa-miR-539-5p hsa-miR-548a-3p hsa-miR-548a-5p hsa-miR-548b-3p hsa-miR-548c-3p hsa-miR-548d-3p hsa-miR-548e-3p hsa-miR-548f-3p hsa-miR-548g-3p hsa-miR-548h-5p
hsa-miR-548i hsa-miR-548j-5p hsa-miR-548l hsa-miR-548p hsa-miR-548w hsa-miR-548x-3p hsa-miR-551b-3p hsa-miR-559 hsa-miR-568 hsa-miR-583 hsa-miR-607 hsa-miR-671-3p hsa-miR-873-5p hsa-miR-888-3p hsa-miR-891b hsa-miR-9-3p hsa-miR-942-5p
